Cell type: B cell, palatine tonsil
Species: Homo sapiens
Database: Human Reference Atlas ASCT+B tables
Located in: diffuse lymphoid tissue; tonsil secondary follicle; germinal center; tonsil germinal center mantle zone; tonsil germinal center
Organ: palatine tonsil

Protein markers (5):
- CD19 (CD19 molecule)
- CD40LG (CD40 ligand)
- HLA DR
- IgD
- MS4A1 (membrane spanning 4-domains A1)
